GO term: spindle midzone assembly
Species: Homo sapiens
Database: Gene Ontology annotations
Description: The cell cycle process in which aggregation, arrangement and bonding together of a set of components to form the spindle midzone. The spindle midzone is the area in the center of the spindle where the spindle microtubules from opposite poles overlap.
Identifier: GO:0051255
Synonyms: spindle midzone biogenesis; spindle midzone biosynthesis; spindle midzone formation
Parent terms: is a microtubule-based process; is a cell cycle process; is a cellular component assembly; part of spindle assembly
Child terms with annotated genes: mitotic spindle midzone assembly (11); meiotic spindle midzone assembly (1)
Aspect: biological process
Evidence codes: IEA electronic annotation; IMP mutant phenotype

Genes annotated directly (2):
- CCDC69 (coiled-coil domain containing 69): involved in, IMP PMID:20962590
- LZTS2 (leucine zipper tumor suppressor 2): involved in, IEA

Further genes annotated to more specific terms (11):
AURKB, AURKC, BIRC5, CDCA8, INCENP, KIF23, KIF4A, KIF4B, MAP10, PRC1, RACGAP1
